Organism: Rattus norvegicus
Source: Gene Ontology annotations
Aspect: cellular component
Evidence codes: IBA biological aspect of ancestor

Genes annotated directly (2):
- Leprot (leptin receptor overlapping transcript): part of, IBA
- Leprotl1 (leptin receptor overlapping transcript-like 1): part of, IBA

GO term: Vps55/Vps68 complex
A membrane-associated protein complex that is required for a late stage of endosomal transport. In budding yeast, this complex consists of Vps55p and Vps68p proteins.
Identifier: GO:0034424
Parent terms: is a membrane protein complex; part of endosome membrane
